hydro-lyase activity
Arabidopsis thaliana, Gene Ontology annotations

Catalysis of the cleavage of a carbon-oxygen bond by elimination of water.

Identifier: GO:0016836
Parent terms: is a carbon-oxygen lyase activity
Child terms with annotated genes: 3-dehydroquinate dehydratase activity (1); 3-isopropylmalate dehydratase activity (4); aconitate hydratase activity (3); carbonate dehydratase activity (18); dihydroxy-acid dehydratase activity (1); enoyl-CoA hydratase activity (8); fumarate hydratase activity (2); imidazoleglycerol-phosphate dehydratase activity (2); methylglutaconyl-CoA hydratase activity (1); phosphopyruvate hydratase activity (3); porphobilinogen synthase activity (2); prephenate dehydratase activity (6); pseudouridylate synthase activity (1); tryptophan synthase activity (6); uroporphyrinogen-III synthase activity (1); 4-alpha-hydroxytetrahydrobiopterin dehydratase activity (2); GDP-mannose 4,6-dehydratase activity (2); dTDP-glucose 4,6-dehydratase activity (4); cyanate hydratase activity (1); allene oxide synthase activity (1); nitrile hydratase activity (4); (3R)-hydroxyacyl-[acyl-carrier-protein] dehydratase activity (3); glyoxalase III activity (4); O-succinylbenzoate synthase activity (1); methylthioribulose 1-phosphate dehydratase activity (1); ATP-dependent NAD(P)H-hydrate dehydratase activity (1); 3-cyanoalanine hydratase activity (1); arogenate dehydratase activity (6); UDP-glucose 4,6-dehydratase activity (3); L-serine hydro-lyase (adding indole, L-tryptophan-forming) activity (1); lupan-3beta,20-diol synthase activity (1); 2-(omega-methylthio)alkylmalate dehydratase activity (3)
Aspect: molecular function
Evidence codes: IBA biological aspect of ancestor; IDA direct assay; IEA electronic annotation; TAS traceable author statement

Genes annotated directly (2):
- AOS (allene oxide synthase): enables, IDA PMID:8756596
- AT3G23940 (dehydratase family): enables, TAS PMID:25399005

Genes annotated directly: enables, IBA (7):
ACA4, ACA6, ACA3, ACA8, ACA7, ACA2, ACA5

Genes annotated directly: enables, IEA (4):
AT2G22230, AT5G19150, IIL1, AT5G10160

Further genes annotated to more specific terms (70):
ACA1, ACO1, ACO2, ACO3, ADT1, ADT2, ADT4, ADT5, ADT6, AIM1, AT1G29810, AT1G50510, AT2G43090, AT3G15290, AT4G02610, AT4G16800, AT5G28237, AT5G51110, AT5G53850, AT5G59770, AT5G60335, AUD1, BCA3, BCA4, BCA5,
BCA6, CA1, CA2, CYN, DJ1A, DJ1B, DJ1C, DJ1D, ECH2, ECHIA, ENO1, ENOC, FUM1, FUM2, GAMMA CA1, GAMMA CA2, GAMMA CA3, GAMMA CAL1, GMD1, HEMB1, hemb2, HEMD, HISN5B, IGPD, IPMI1,
IPMI2, LOS2, LUP1, MEE32, MFP2, MUM4, MUR1, NIT1, NIT2, NIT3, NIT4, PAS2, PD1, PHYLLO, RHM1, RHM3, TSA1, TSB1, TSB2, TSBtype2
